Organism: Homo sapiens
Source: TISSUES (Jensen lab), knowledge channel; confidence from 1 to 5 (part 4 of 4)
Aspect: BrendaTissueOBO

Genes annotated directly: confidence 4, UniProtKB-RC, continued:
SH3TC2, SH3YL1, SHANK1, SHANK2, SHANK3, SHARPIN, SHB, SHBG, SHC1, SHC2, SHC3, SHC4, SHCBP1, SHH, SHISA2, SHISA3, SHISA4, SHISA5, SHISA6, SHISA9, SHISAL1, SHISAL2A, SHKBP1, SHMT1, SHMT2,
SHOC2, SHOX, SHOX2, SHPK, SHPRH, SHQ1, SHROOM1, SHROOM2, SHROOM3, SHROOM4, SHTN1, SI, SIAE, SIAH1, SIAH2, SIAH3, SIDT1, SIDT2, SIGIRR, SIGLEC1, SIGLEC10, SIGLEC12, SIGLEC15, SIGLEC5, SIGLEC6,
SIGLEC7, SIGLEC8, SIGLEC9, SIGLECL1, SIGMAR1, SIK1, SIK2, SIK3, SIKE1, SIL1, SIM2, SIMC1, SIN3A, SIN3B, SINHCAF, SIPA1, SIPA1L1, SIPA1L2, SIPA1L3, SIRAL1, SIRAL2, SIRPA, SIRPB1, SIRPB2, SIRPD,
SIRPG, SIRT1, SIRT2, SIRT3, SIRT4, SIRT5, SIRT6, SIRT7, SIT1, SIVA1, SIX1, SIX2, SIX3, SIX4, SIX5, SIX6, SKA1, SKA2, SKA3, SKAP1, SKAP2, SKIC3, SKIC8, SKIL, SKP1,
SKP2, SLA, SLA2, SLAIN2, SLAMF1, SLAMF6, SLAMF7, SLAMF8, SLBP, SLC10A1, SLC10A2, SLC10A3, SLC10A4, SLC10A5, SLC10A6, SLC10A7, SLC11A1, SLC11A2, SLC12A1, SLC12A2, SLC12A3, SLC12A4, SLC12A5, SLC12A6, SLC12A7,
SLC12A8, SLC12A9, SLC13A1, SLC13A2, SLC13A3, SLC13A4, SLC13A5, SLC14A1, SLC14A2, SLC15A1, SLC15A2, SLC15A3, SLC15A4, SLC16A1, SLC16A10, SLC16A11, SLC16A12, SLC16A14, SLC16A3, SLC16A4, SLC16A5, SLC16A6, SLC16A7, SLC16A9, SLC17A1,
SLC17A2, SLC17A3, SLC17A4, SLC17A5, SLC17A6, SLC17A7, SLC17A8, SLC17A9, SLC18A1, SLC18A2, SLC18A3, SLC18B1, SLC19A1, SLC19A2, SLC19A3, SLC19A4P, SLC1A1, SLC1A2, SLC1A3, SLC1A4, SLC1A5, SLC1A6, SLC1A7, SLC20A1, SLC20A2,
SLC22A1, SLC22A11, SLC22A12, SLC22A13, SLC22A14, SLC22A15, SLC22A16, SLC22A17, SLC22A2, SLC22A23, SLC22A3, SLC22A4, SLC22A5, SLC22A6, SLC22A7, SLC22A8, SLC22A9, SLC23A1, SLC23A2, SLC23A3, SLC24A1, SLC24A2, SLC24A3, SLC24A4, SLC24A5,
SLC25A1, SLC25A10, SLC25A11, SLC25A12, SLC25A13, SLC25A15, SLC25A16, SLC25A17, SLC25A18, SLC25A19, SLC25A2, SLC25A20, SLC25A21, SLC25A22, SLC25A23, SLC25A24, SLC25A25, SLC25A26, SLC25A27, SLC25A28, SLC25A29, SLC25A3, SLC25A30, SLC25A31, SLC25A32,
SLC25A33, SLC25A34, SLC25A35, SLC25A36, SLC25A37, SLC25A38, SLC25A39, SLC25A4, SLC25A40, SLC25A42, SLC25A43, SLC25A44, SLC25A45, SLC25A46, SLC25A47, SLC25A48, SLC25A5, SLC25A51, SLC25A53, SLC25A6, SLC26A1, SLC26A10P, SLC26A11, SLC26A2, SLC26A3,
SLC26A4, SLC26A5, SLC26A6, SLC26A9, SLC27A1, SLC27A2, SLC27A3, SLC27A4, SLC27A5, SLC27A6, SLC28A1, SLC28A2, SLC28A3, SLC29A1, SLC29A2, SLC29A3, SLC29A4, SLC2A1, SLC2A10, SLC2A11, SLC2A12, SLC2A13, SLC2A14, SLC2A2, SLC2A3,
SLC2A4, SLC2A4RG, SLC2A5, SLC2A6, SLC2A8, SLC2A9, SLC30A10, SLC30A2, SLC30A3, SLC30A4, SLC30A5, SLC30A6, SLC30A7, SLC30A8, SLC30A9, SLC31A1, SLC31A2, SLC32A1, SLC33A1, SLC33A2, SLC34A1, SLC34A2, SLC34A3, SLC35A1, SLC35A2,
SLC35A3, SLC35A4, SLC35A5, SLC35B1, SLC35B2, SLC35B3, SLC35B4, SLC35C1, SLC35D1, SLC35D2, SLC35D3, SLC35D4, SLC35E1, SLC35E2A, SLC35E2B, SLC35E3, SLC35E4, SLC35F1, SLC35F2, SLC35F3, SLC35F5, SLC35F6, SLC35G1, SLC35G2, SLC35G3,
SLC35H1, SLC36A1, SLC36A2, SLC36A3, SLC36A4, SLC37A2, SLC37A3, SLC38A1, SLC38A10, SLC38A11, SLC38A12, SLC38A2, SLC38A4, SLC38A5, SLC38A6, SLC38A7, SLC38A9, SLC39A1, SLC39A10, SLC39A11, SLC39A12, SLC39A13, SLC39A14, SLC39A2, SLC39A3,
SLC39A4, SLC39A5, SLC39A6, SLC39A8, SLC39A9, SLC3A1, SLC3A2, SLC40A1, SLC41A1, SLC41A2, SLC41A3, SLC43A1, SLC43A2, SLC43A3, SLC44A1, SLC44A2, SLC44A3, SLC44A5, SLC45A2, SLC45A3, SLC45A4, SLC46A1, SLC46A2, SLC46A3, SLC47A1,
SLC47A2, SLC48A1, SLC49A3, SLC49A4, SLC4A1, SLC4A10, SLC4A11, SLC4A1AP, SLC4A2, SLC4A3, SLC4A4, SLC4A7, SLC4A8, SLC4A9, SLC50A1, SLC51A, SLC51B, SLC52A1, SLC52A2, SLC52A3, SLC5A1, SLC5A10, SLC5A11, SLC5A12, SLC5A2,
SLC5A3, SLC5A4, SLC5A5, SLC5A6, SLC5A7, SLC5A9, SLC60A1, SLC60A2, SLC61A1, SLC66A1, SLC66A2, SLC66A3, SLC67A1, SLC67A2, SLC68A1, SLC6A1, SLC6A11, SLC6A12, SLC6A13, SLC6A14, SLC6A15, SLC6A16, SLC6A17, SLC6A18, SLC6A19,
SLC6A2, SLC6A3, SLC6A4, SLC6A5, SLC6A6, SLC6A7, SLC6A8, SLC6A9, SLC71A1, SLC71A2, SLC71A3P, SLC7A1, SLC7A10, SLC7A11, SLC7A13, SLC7A14, SLC7A2, SLC7A3, SLC7A4, SLC7A5, SLC7A6, SLC7A6OS, SLC7A7, SLC7A8, SLC7A9,
SLC8A1, SLC8A2, SLC8A3, SLC9A1, SLC9A2, SLC9A3, SLC9A4, SLC9A5, SLC9A6, SLC9A8, SLC9A9, SLC9B1, SLC9B2, SLC9C1, SLC9C2, SLC9D1, SLCO1A2, SLCO1B1, SLCO1B3, SLCO1C1, SLCO2A1, SLCO2B1, SLCO3A1, SLCO4A1, SLCO6A1,
SLF1, SLF2, SLFN11, SLFN12, SLFN13, SLFN5, SLFNL1, SLIRP, SLIT1, SLIT2, SLIT3, SLITRK1, SLITRK2, SLITRK3, SLITRK4, SLITRK5, SLITRK6, SLK, SLMAP, SLN, SLPI, SLTM, SLU7, SLURP1, SLX1A,
SLX1B, SLX4, SMAD1, SMAD2, SMAD3, SMAD4, SMAD5, SMAD6, SMAD7, SMAD9, SMAGP, SMAP1, SMAP2, SMARCA1, SMARCA2, SMARCA4, SMARCA5, SMARCAD1, SMARCAL1, SMARCB1, SMARCC1, SMARCC2, SMARCD1, SMARCD2, SMARCD3,
SMARCE1, SMC1A, SMC1B, SMC2, SMC3, SMC4, SMC5, SMC6, SMCHD1, SMCO1, SMCO3, SMCO4, SMCP, SMCR8, SMDT1, SMG1, SMG5, SMG6, SMG7, SMG8, SMG9, SMIM1, SMIM10, SMIM11, SMIM12,
SMIM13, SMIM14, SMIM15, SMIM18, SMIM19, SMIM2, SMIM20, SMIM24, SMIM29, SMIM3, SMIM43, SMIM7, SMIM8, SMN1, SMN2, SMNDC1, SMO, SMOC1, SMOC2, SMOX, SMPD1, SMPD2, SMPD3, SMPD4, SMPDL3A,
SMPDL3B, SMPX, SMR3B, SMS, SMTN, SMU1, SMUG1, SMURF1, SMYD1, SMYD2, SMYD3, SMYD4, SMYD5, SNAI1, SNAI2, SNAI3, SNAP23, SNAP25, SNAP29, SNAP47, SNAP91, SNAPC1, SNAPC2, SNAPC3, SNAPC5,
SNAPIN, SNCA, SNCAIP, SNCB, SNCG, SND1, SNED1, SNF8, SNHG28, SNIP1, SNN, SNPH, SNRK, SNRNP200, SNRNP25, SNRNP27, SNRNP35, SNRNP40, SNRNP48, SNRNP70, SNRPA, SNRPA1, SNRPB, SNRPB2, SNRPC,
SNRPD1, SNRPD2, SNRPD3, SNRPE, SNRPF, SNRPG, SNRPN, SNTA1, SNTB1, SNTB2, SNTG1, SNTG2, SNTN, SNU13, SNUPN, SNW1, SNX1, SNX10, SNX11, SNX12, SNX13, SNX14, SNX15, SNX16, SNX17,
SNX18, SNX19, SNX2, SNX20, SNX21, SNX22, SNX24, SNX25, SNX27, SNX29, SNX3, SNX30, SNX31, SNX32, SNX33, SNX4, SNX5, SNX6, SNX7, SNX8, SNX9, SOAT1, SOAT2, SOCS2, SOCS3,
SOCS4, SOCS5, SOCS6, SOCS7, SOD1, SOD2, SOD3, SOFU1, SOHLH1, SOHLH2, SON, SORBS1, SORBS2, SORBS3, SORCS1, SORCS2, SORCS3, SORD, SORL1, SORT1, SOS1, SOS2, SOSTDC1, SOX10, SOX11,
SOX12, SOX13, SOX14, SOX15, SOX18, SOX2, SOX21, SOX3, SOX30, SOX4, SOX5, SOX6, SOX7, SOX8, SOX9, SP1, SP100, SP110, SP140, SP140L, SP2, SP3, SP4, SP6, SP7,
SP8, SPA17, SPACA1, SPACA3, SPACA4, SPACA5B, SPACA7, SPACA9, SPACDR, SPAG1, SPAG11A, SPAG11B, SPAG16, SPAG17, SPAG5, SPAG6, SPAG7, SPAG8, SPAG9, SPAM1, SPANXA2, SPANXB1, SPANXC, SPANXD, SPARC,
SPARCL1, SPART, SPAST, SPATA13, SPATA16, SPATA17, SPATA18, SPATA19, SPATA2, SPATA20, SPATA21, SPATA22, SPATA24, SPATA25, SPATA31A3, SPATA31A7, SPATA31B1P, SPATA31D1, SPATA31E1, SPATA31F1, SPATA31H1, SPATA32, SPATA33, SPATA4, SPATA6,
SPATA7, SPATA9, SPATC1, SPATS2, SPATS2L, SPC24, SPC25, SPCS1, SPCS2, SPCS3, SPDEF, SPDL1, SPDYE1, SPDYE2, SPDYE3, SPECC1, SPECC1L, SPEF1, SPEF2, SPEG, SPEM1, SPEM2, SPEN, SPESP1, SPG11,
SPG21, SPG7, SPHAR, SPHK1, SPHK2, SPHKAP, SPI1, SPIB, SPIC, SPICE1, SPIDR, SPIN1, SPIN2A, SPIN2B, SPIN3, SPIN4, SPINK1, SPINK2, SPINK5, SPINK6, SPINK7, SPINK8, SPINK9, SPINT1, SPINT2,
SPINT3, SPINT4, SPIRE1, SPIRE2, SPMAP2, SPMIP4, SPMIP6, SPMIP8, SPMIP9, SPN, SPNS1, SPNS2, SPNS3, SPO11, SPOCD1, SPOCK1, SPOCK2, SPOCK3, SPON2, SPOP, SPOPL, SPOUT1, SPP1, SPP2, SPPL2A,
SPPL2C, SPPL3, SPR, SPRED1, SPRED2, SPRED3, SPRING1, SPRN, SPRR1A, SPRR1B, SPRR2A, SPRR2B, SPRR2D, SPRR2E, SPRR2G, SPRR3, SPRTN, SPRY1, SPRY2, SPRY3, SPRY4, SPRYD4, SPSB1, SPSB2, SPSB3,
SPSB4, SPTA1, SPTAN1, SPTB, SPTBN1, SPTBN2, SPTBN4, SPTBN5, SPTLC1, SPTLC2, SPTLC3, SPTSSA, SPTSSB, SPX, SPZ1, SQLE, SQOR, SQSTM1, SRA1, SRBD1, SRC, SRCAP, SRD5A1, SRD5A3, SREBF1,
SREBF2, SREK1, SREK1IP1, SRF, SRFBP1, SRGAP1, SRGAP2, SRGAP3, SRGN, SRI, SRL, SRM, SRP14, SRP19, SRP54, SRP68, SRP72, SRP9, SRPK1, SRPK2, SRPK3, SRPRA, SRPRB, SRPX, SRPX2,
SRR, SRRD, SRRM1, SRRM2, SRRM4, SRRT, SRSF1, SRSF10, SRSF11, SRSF12, SRSF2, SRSF3, SRSF4, SRSF5, SRSF6, SRSF7, SRSF9, SRXN1, SS18L1, SSB, SSBP1, SSBP2, SSBP3, SSBP3-AS1, SSBP4,
SSC5D, SSH1, SSH2, SSH3, SSMEM1, SSNA1, SSPN, SSR1, SSR2, SSR3, SSR4, SSRP1, SST, SSTR1, SSTR2, SSU72, SSUH2, SSX1, SSX2B, SSX2IP, SSX3, SSX4, SSX4B, SSX5, ST13,
ST14, ST18, ST3GAL1, ST3GAL2, ST3GAL3, ST3GAL4, ST3GAL5, ST3GAL6, ST6GAL1, ST6GAL2, ST6GALNAC2, ST6GALNAC3, ST6GALNAC4, ST6GALNAC5, ST6GALNAC6, ST7, ST7L, ST8SIA1, ST8SIA2, ST8SIA3, ST8SIA4, ST8SIA5, ST8SIA6, STAB1, STAB2,
STAC, STAC2, STAC3, STAG1, STAG2, STAG3, STAM, STAM2, STAMBP, STAMBPL1, STAP1, STAP2, STAR, STARD10, STARD13, STARD3, STARD3NL, STARD4, STARD5, STARD7, STARD8, STARD9, STAT1, STAT2, STAT3,
STAT4, STAT5A, STAT5B, STAT6, STATH, STAU1, STAU2, STBD1, STC1, STC2, STEAP1, STEAP1B, STEAP2, STEAP3, STEAP4, STIL, STIM1, STIM2, STIMATE, STIMATE-MUSTN1, STING1, STIP1, STK10, STK11, STK11IP,
STK16, STK17A, STK17B, STK24, STK25, STK3, STK31, STK32A, STK33, STK35, STK36, STK38, STK38L, STK39, STK4, STK40, STKLD1, STMN1, STMN2, STMN3, STMN4, STN1, STOM, STOML1, STOML2,
STOML3, STON1, STON2, STOX1, STOX2, STPG1, STRA13, STRA6, STRADA, STRADB, STRAP, STRBP, STRIP1, STRIP2, STRN, STRN3, STRN4, STS, STT3A, STT3B, STUB1, STUM, STX10, STX11, STX12,
STX16, STX17, STX18, STX19, STX1B, STX2, STX3, STX4, STX5, STX6, STX7, STX8, STXBP1, STXBP2, STXBP3, STXBP4, STXBP5, STXBP5L, STXBP6, STYK1, STYX, SUB1, SUCLA2, SUCLG1, SUCLG2,
SUCNR1, SUCO, SUDS3, SUFU, SUGCT, SUGP1, SUGP2, SUGT1, SULF1, SULF2, SULT1A1, SULT1A2, SULT1A3, SULT1A4, SULT1B1, SULT1C2, SULT1C4, SULT1E1, SULT2A1, SULT2B1, SULT4A1, SUMF1, SUMF2, SUMO1, SUMO2,
SUMO3, SUN1, SUN2, SUN3, SUN5, SUOX, SUPT16H, SUPT20H, SUPT3H, SUPT4H1, SUPT5H, SUPT6H, SUPT7L, SUPV3L1, SURF1, SURF2, SURF4, SURF6, SUSD1, SUSD2, SUSD3, SUSD4, SUSD5, SUSD6, SUV39H1,
SUV39H2, SUZ12, SV2B, SV2C, SVBP, SVEP1, SVIL, SVIP, SVOP, SVOPL, SWAP70, SWI5, SWSAP1, SYAP1, SYBU, SYCE1, SYCE2, SYCE3, SYCP1, SYCP2, SYCP2L, SYCP3, SYDE1, SYDE2, SYF2,
SYK, SYMPK, SYN1, SYN3, SYNCRIP, SYNDIG1, SYNE1, SYNE2, SYNE3, SYNE4, SYNGR1, SYNGR2, SYNGR3, SYNJ1, SYNJ2, SYNJ2BP, SYNM, SYNPO, SYNPO2, SYNPO2L, SYNPR, SYNRG, SYP, SYPL1, SYPL2,
SYS1, SYT1, SYT10, SYT11, SYT12, SYT13, SYT14, SYT15, SYT16, SYT17, SYT2, SYT3, SYT4, SYT5, SYT8, SYT9, SYTL1, SYTL2, SYTL4, SYTL5, SYVN1, SZT2, TAAR1, TAB1, TAB2,
TAB3, TAC1, TAC3, TACC1, TACC2, TACC3, TACO1, TACR1, TACR2, TACR3, TACSTD2, TADA1, TADA2A, TADA2B, TADA3, TAF1, TAF10, TAF11, TAF12, TAF13, TAF15, TAF1A, TAF1B, TAF1C, TAF1D,
TAF1L, TAF2, TAF3, TAF5, TAF5L, TAF6, TAF6L, TAF7, TAF7L, TAF8, TAF9, TAFA1, TAFA2, TAFA3, TAFA4, TAFA5, TAFAZZIN, TAGAP, TAGLN, TAGLN2, TAGLN3, TAL1, TALDO1, TAMALIN, TAMM41,
TANC1, TANC2, TANGO2, TANGO6, TANK, TAOK1, TAOK2, TAOK3, TAPBPL, TAPT1, TARBP2, TARDBP, TARM1, TARS1, TARS2, TARS3, TAS2R1, TAS2R10, TAS2R14, TAS2R19, TAS2R31, TAS2R43, TAS2R5, TAS2R50, TASOR,
TASOR2, TASP1, TAT, TATDN1, TATDN2, TATDN3, TAX1BP1, TAX1BP3, TBATA, TBC1D1, TBC1D10A, TBC1D10B, TBC1D10C, TBC1D12, TBC1D13, TBC1D14, TBC1D15, TBC1D16, TBC1D17, TBC1D19, TBC1D2, TBC1D20, TBC1D21, TBC1D22A, TBC1D22B,
TBC1D23, TBC1D24, TBC1D25, TBC1D26, TBC1D2B, TBC1D3, TBC1D30, TBC1D31, TBC1D32, TBC1D3B, TBC1D3C, TBC1D3F, TBC1D3G, TBC1D4, TBC1D5, TBC1D7, TBC1D8, TBC1D8B, TBC1D9, TBC1D9B, TBCA, TBCB, TBCC, TBCCD1, TBCD,
TBCE, TBCEL, TBCK, TBK1, TBKBP1, TBL1X, TBL1XR1, TBL3, TBP, TBPL1, TBR1, TBX1, TBX10, TBX2, TBX20, TBX21, TBX22, TBX3, TBX5, TBX6, TBXA2R, TBXAS1, TBXT, TC2N, TCAF1,
TCAF2, TCAIM, TCAP, TCEA1, TCEA2, TCEA3, TCEAL1, TCEAL2, TCEAL3, TCEAL4, TCEAL5, TCEAL6, TCEAL7, TCEAL8, TCEANC, TCEANC2, TCERG1, TCF12, TCF15, TCF19, TCF20, TCF21, TCF25, TCF4, TCF7,
TCF7L1, TCF7L2, TCFL5, TCIM, TCIRG1, TCL1A, TCN1, TCN2, TCOF1, TCP1, TCP10L, TCP10L2, TCP10L3, TCP11, TCP11L1, TCTA, TCTN1, TCTN2, TCTN3, TDG, TDO2, TDP1, TDP2, TDRD1, TDRD10,
TDRD12, TDRD3, TDRD5, TDRD6, TDRD7, TDRD9, TDRKH, TDRP, TEAD2, TEAD3, TEAD4, TEC, TECPR1, TECPR2, TECR, TECRL, TECTB, TEDDM1, TEF, TEFM, TEK, TEKT1, TEKT2, TEKT3, TEKT4,
TEKT5, TEKTL1, TELO2, TEN1, TENM1, TENM2, TENM3, TENM4, TENT2, TENT4A, TENT4B, TENT5A, TEP1, TEPSIN, TERB1, TERF1, TERF2, TERF2IP, TERT, TES, TESK1, TESK2, TESMIN, TESPA1, TET1,
TET2, TET3, TEX10, TEX101, TEX11, TEX12, TEX13A, TEX14, TEX15, TEX19, TEX22, TEX261, TEX264, TEX28, TEX28P1, TEX28P2, TEX29, TEX35, TEX38, TF, TFAM, TFAP2A, TFAP2B, TFAP2C, TFAP4,
TFB1M, TFB2M, TFCP2, TFCP2L1, TFDP1, TFDP2, TFE3, TFEB, TFEC, TFF1, TFF2, TFF3, TFG, TFIP11, TFPI, TFPI2, TFR2, TFRC, TG, TGDS, TGFA, TGFB1, TGFB1I1, TGFB2, TGFB3,
TGFBI, TGFBR1, TGFBR2, TGFBR3, TGFBR3L, TGFBRAP1, TGIF1, TGIF2, TGIF2LX, TGIF2LY, TGM1, TGM2, TGM3, TGM4, TGM5, TGM6, TGOLN2, TGS1, THAP1, THAP10, THAP11, THAP12, THAP2, THAP3, THAP4,
THAP5, THAP6, THAP7, THAP8, THAP9, THBD, THBS1, THBS2, THBS3, THBS4, THEM5, THEM6, THEMIS, THEMIS2, THG1L, THNSL1, THNSL2, THOC1, THOC2, THOC3, THOC5, THOC6, THOC7, THOP1, THPO,
THRA, THRAP3, THRB, THRSP, THSD1, THSD4, THSD7A, THSD7B, THTPA, THUMPD1, THUMPD2, THUMPD3, THY1, THYN1, TIA1, TIAL1, TIAM1, TIAM2, TICAM1, TICAM2, TICRR, TIE1, TIGAR, TIGD1, TIGD3,
TIGD4, TIGD5, TIGD6, TIGD7, TIGIT, TIMCC, TIMD4, TIMM10, TIMM10B, TIMM13, TIMM17A, TIMM17B, TIMM21, TIMM22, TIMM23, TIMM44, TIMM50, TIMM8A, TIMM8B, TIMM9, TIMMDC1, TIMP1, TIMP2, TIMP3, TIMP4,
TINAG, TINAGL1, TINF2, TIPARP, TIPE1, TIPE2, TIPE3, TIPIN, TIPRL, TIRAP, TJAP1, TJP1, TJP2, TJP3, TK1, TK2, TKFC, TKT, TKTL1, TKTL2, TLCD1, TLCD3A, TLCD3B, TLCD4, TLCD5,
TLE1, TLE2, TLE3, TLE4, TLE5, TLE6, TLK1, TLK2, TLL1, TLL2, TLN1, TLN2, TLR1, TLR10, TLR2, TLR3, TLR4, TLR5, TLR6, TLR7, TLR8, TLR9, TLX1, TLX2, TLX3,
TM2D1, TM2D2, TM2D3, TM4SF1, TM4SF18, TM4SF19, TM4SF20, TM4SF4, TM4SF5, TM6SF1, TM7SF2, TM7SF3, TM9SF1, TM9SF2, TM9SF3, TM9SF4, TMA16, TMBIM1, TMBIM4, TMBIM6, TMC1, TMC2, TMC3, TMC5, TMC6,
TMC7, TMC8, TMCC1, TMCC2, TMCC3, TMCO1, TMCO2, TMCO4, TMCO5A, TMCO6, TMED1, TMED10, TMED2, TMED3, TMED4, TMED5, TMED6, TMED7, TMED7-TICAM2, TMED8, TMED9, TMEFF1, TMEFF2, TMEM100, TMEM101,
TMEM102, TMEM105, TMEM106A, TMEM106B, TMEM106C, TMEM107, TMEM108, TMEM109, TMEM11, TMEM114, TMEM115, TMEM116, TMEM117, TMEM119, TMEM120B, TMEM121, TMEM123, TMEM125, TMEM126A, TMEM126B, TMEM127, TMEM128, TMEM130, TMEM131, TMEM131L,
TMEM132A, TMEM132B, TMEM132C, TMEM132D, TMEM132E, TMEM134, TMEM135, TMEM138, TMEM139, TMEM140, TMEM141, TMEM143, TMEM144, TMEM147, TMEM14A, TMEM14B, TMEM14C, TMEM150A, TMEM150B, TMEM150C, TMEM151A, TMEM151B, TMEM154, TMEM156, TMEM158,
TMEM160, TMEM161A, TMEM161B, TMEM163, TMEM164, TMEM165, TMEM167A, TMEM167B, TMEM168, TMEM169, TMEM17, TMEM170A, TMEM171, TMEM174, TMEM175, TMEM176A, TMEM176B, TMEM177, TMEM178A, TMEM178B, TMEM179, TMEM179B, TMEM18, TMEM181, TMEM182,
TMEM183A, TMEM184A, TMEM184B, TMEM184C, TMEM185A, TMEM185B, TMEM186, TMEM187, TMEM192, TMEM196, TMEM198, TMEM200A, TMEM200B, TMEM201, TMEM203, TMEM204, TMEM205, TMEM207, TMEM208, TMEM209, TMEM212, TMEM214, TMEM215, TMEM216, TMEM217,
TMEM219, TMEM220, TMEM222, TMEM223, TMEM229B, TMEM230, TMEM231, TMEM232, TMEM233, TMEM234, TMEM237, TMEM239, TMEM242, TMEM243, TMEM245, TMEM248, TMEM25, TMEM250, TMEM252, TMEM254, TMEM255A, TMEM255B, TMEM256, TMEM258, TMEM259,
TMEM26, TMEM260, TMEM263, TMEM266, TMEM267, TMEM268, TMEM273, TMEM31, TMEM33, TMEM35A, TMEM35B, TMEM38A, TMEM38B, TMEM39A, TMEM39B, TMEM40, TMEM41A, TMEM41B, TMEM42, TMEM43, TMEM44, TMEM45A, TMEM45B, TMEM47, TMEM50A,
TMEM50B, TMEM51, TMEM52, TMEM52B, TMEM53, TMEM54, TMEM59, TMEM59L, TMEM60, TMEM61, TMEM62, TMEM63A, TMEM63B, TMEM63C, TMEM64, TMEM65, TMEM67, TMEM68, TMEM69, TMEM70, TMEM71, TMEM74, TMEM74B, TMEM78, TMEM79,
TMEM80, TMEM81, TMEM86A, TMEM86B, TMEM87A, TMEM87B, TMEM88, TMEM8B, TMEM9, TMEM91, TMEM92, TMEM94, TMEM95, TMEM97, TMEM98, TMEM9B, TMF1, TMIE, TMIGD1, TMIGD2, TMLHE, TMOD1, TMOD2, TMOD3, TMOD4,
TMPO, TMPPE, TMPRSS11A, TMPRSS11B, TMPRSS11E, TMPRSS11F, TMPRSS12, TMPRSS13, TMPRSS15, TMPRSS2, TMPRSS3, TMPRSS4, TMPRSS5, TMPRSS6, TMPRSS9, TMSB10, TMSB15A, TMSB15B, TMSB4X, TMSB4Y, TMT1A, TMT1B, TMTC1, TMTC2, TMTC3,
TMTC4, TMUB1, TMUB2, TMX1, TMX2, TMX3, TMX4, TNC, TNFAIP1, TNFAIP2, TNFAIP3, TNFAIP6, TNFAIP8, TNFRSF10A, TNFRSF10B, TNFRSF10C, TNFRSF10D, TNFRSF11A, TNFRSF11B, TNFRSF12A, TNFRSF13B, TNFRSF14, TNFRSF17, TNFRSF18, TNFRSF19,
TNFRSF1A, TNFRSF1B, TNFRSF21, TNFRSF25, TNFRSF4, TNFRSF6B, TNFRSF8, TNFRSF9, TNFSF10, TNFSF11, TNFSF12, TNFSF13, TNFSF13B, TNFSF14, TNFSF15, TNFSF18, TNFSF4, TNFSF9, TNIK, TNIP1, TNIP2, TNIP3, TNK1, TNK2, TNKS,
TNKS2, TNMD, TNN, TNNC1, TNNC2, TNNI1, TNNI2, TNNI3, TNNI3K, TNNT1, TNNT2, TNNT3, TNP1, TNPO1, TNPO2, TNPO3, TNR, TNRC18, TNRC6A, TNRC6B, TNRC6C, TNS1, TNS2, TNS3, TNS4,
TOB1, TOB2, TOE1, TOLLIP, TOM1, TOM1L1, TOM1L2, TOMM20, TOMM22, TOMM34, TOMM40, TOMM40L, TOMM5, TOMM6, TOMM7, TOMM70, TONSL, TOP1, TOP1MT, TOP2B, TOP3A, TOP3B, TOPAZ1, TOPBP1, TOPORS,
TOR1A, TOR1AIP1, TOR1AIP2, TOR1B, TOR2A, TOR3A, TOR4A, TOX, TOX2, TOX3, TOX4, TP53, TP53BP1, TP53BP2, TP53I11, TP53I13, TP53I3, TP53INP1, TP53INP2, TP53RK, TP53TG3, TP53TG3B, TP53TG3C, TP53TG5, TP63,
TP73, TPBG, TPCN1, TPCN2, TPD52, TPD52L1, TPD52L2, TPGS1, TPGS2, TPH1, TPH2, TPI1, TPK1, TPM1, TPM2, TPM3, TPM4, TPMT, TPO, TPP1, TPP2, TPPP, TPPP2, TPPP3, TPR,
TPRA1, TPRG1, TPRG1L, TPRKB, TPRN, TPRX1, TPSAB1, TPST1, TPST2, TPT1, TPTE, TPTE2, TPX2, TRA2A, TRA2B, TRABD2A, TRADD, TRAF1, TRAF2, TRAF3, TRAF3IP2, TRAF3IP3, TRAF4, TRAF5, TRAF6,
TRAF7, TRAFD1, TRAIP, TRAK1, TRAK2, TRAM1, TRAM1L1, TRAM2, TRANK1, TRAP1, TRAPPC1, TRAPPC10, TRAPPC11, TRAPPC12, TRAPPC2, TRAPPC2B, TRAPPC2L, TRAPPC3, TRAPPC4, TRAPPC5, TRAPPC6A, TRAPPC6B, TRAPPC8, TRAPPC9, TRARG1,
TRAT1, TRDMT1, TRDN, TREH, TREM1, TREM2, TREML1, TREML2, TREML4, TRERF1, TREX1, TRH, TRHDE, TRHR, TRIAP1, TRIB1, TRIB2, TRIB3, TRIM11, TRIM13, TRIM14, TRIM16, TRIM16L, TRIM17, TRIM2,
TRIM21, TRIM22, TRIM23, TRIM24, TRIM25, TRIM28, TRIM3, TRIM32, TRIM33, TRIM34, TRIM35, TRIM36, TRIM37, TRIM38, TRIM41, TRIM42, TRIM43, TRIM44, TRIM45, TRIM46, TRIM47, TRIM48, TRIM49, TRIM49C, TRIM5,
TRIM51, TRIM52, TRIM55, TRIM56, TRIM58, TRIM6, TRIM60, TRIM61, TRIM62, TRIM63, TRIM65, TRIM66, TRIM67, TRIM68, TRIM69, TRIM7, TRIM8, TRIM9, TRIML1, TRIML2, TRIO, TRIOBP, TRIP10, TRIP11, TRIP12,
TRIP13, TRIP4, TRIP6, TRIQK, TRIT1, TRMO, TRMT1, TRMT10A, TRMT10B, TRMT10C, TRMT11, TRMT112, TRMT13, TRMT1L, TRMT2A, TRMT2B, TRMT44, TRMT5, TRMT6, TRMT61A, TRMT61B, TRMT9B, TRMU, TRNAU1AP, TRNP1,
TRNT1, TRO, TROAP, TRPA1, TRPC1, TRPC3, TRPC4, TRPC4AP, TRPC5, TRPC6, TRPC7, TRPM2, TRPM3, TRPM4, TRPM6, TRPM7, TRPM8, TRPS1, TRPT1, TRPV1, TRPV2, TRPV4, TRPV5, TRPV6, TRRAP,
TRUB1, TRUB2, TSACC, TSBP1, TSC1, TSC2, TSC22D1, TSC22D2, TSC22D3, TSC22D4, TSEN15, TSEN2, TSEN34, TSEN54, TSFM, TSG101, TSGA10, TSHR, TSHZ1, TSHZ2, TSHZ3, TSKS, TSKU, TSLIG2, TSLIG3A,
TSLIG3B, TSLIG3C, TSLP, TSN, TSNARE1, TSNAX, TSPAN1, TSPAN11, TSPAN12, TSPAN13, TSPAN14, TSPAN15, TSPAN16, TSPAN17, TSPAN2, TSPAN3, TSPAN31, TSPAN32, TSPAN33, TSPAN4, TSPAN5, TSPAN6, TSPAN7, TSPAN8, TSPAN9,
TSPEAR, TSPO, TSPOAP1, TSPY1, TSPYL1, TSPYL2, TSPYL4, TSPYL5, TSPYL6, TSR1, TSR2, TSR3, TSSK1B, TSSK2, TSSK3, TSSK4, TST, TTBK1, TTBK2, TTC1, TTC14, TTC17, TTC19, TTC21A, TTC21B,
TTC23L, TTC28, TTC3, TTC38, TTC5, TTC7A, TTC8, TTC9, TTC9B, TTC9C, TTF1, TTF2, TTI1, TTI2, TTK, TTL, TTLL1, TTLL10, TTLL11, TTLL12, TTLL2, TTLL3, TTLL4, TTLL5, TTLL7,
TTLL9, TTN, TTPA, TTPAL, TTR, TTYH2, TTYH3, TUB, TUBA1A, TUBA1B, TUBA1C, TUBA3C, TUBA3D, TUBA3E, TUBA4A, TUBA8, TUBB1, TUBB2A, TUBB2B, TUBB3, TUBB4A, TUBB4B, TUBB6, TUBB8, TUBD1,
TUBE1, TUBG1, TUBG2, TUBGCP2, TUBGCP3, TUBGCP4, TUBGCP5, TUBGCP6, TUFM, TUFT1, TULP1, TULP2, TULP3, TULP4, TUSC2, TUSC3, TUT1, TUT4, TUT7, TVP23A, TVP23B, TVP23C, TWF1, TWF2, TWIST1,
TWNK, TWSG1, TXK, TXLNA, TXLNB, TXLNG, TXN, TXN2, TXNDC11, TXNDC12, TXNDC15, TXNDC16, TXNDC17, TXNDC2, TXNDC5, TXNDC8, TXNDC9, TXNIP, TXNL1, TXNL4A, TXNL4B, TXNRD1, TXNRD2, TYK2, TYMP,
TYMS, TYR, TYRO3, TYROBP, TYRP1, TYSND1, TYW1, TYW2, TYW3, TYW5, U2AF1, U2AF1L4, U2AF2, U2SURP, UACA, UAP1, UAP1L1, UBA1, UBA2, UBA3, UBA52, UBA6, UBA7, UBAC1, UBAC2,
UBAP1, UBAP2, UBAP2L, UBASH3A, UBASH3B, UBB, UBC, UBE2A, UBE2B, UBE2D1, UBE2D2, UBE2D3, UBE2D4, UBE2E1, UBE2E2, UBE2E3, UBE2F, UBE2G1, UBE2G2, UBE2H, UBE2I, UBE2J1, UBE2J2, UBE2K, UBE2L3,
UBE2L6, UBE2M, UBE2N, UBE2NL, UBE2O, UBE2Q1, UBE2Q2, UBE2R2, UBE2S, UBE2T, UBE2U, UBE2V1, UBE2V2, UBE2W, UBE2Z, UBE3A, UBE3B, UBE3C, UBE3D, UBE4A, UBE4B, UBFD1, UBIAD1, UBL3, UBL4A,
UBL4B, UBL5, UBLCP1, UBN1, UBN2, UBOX5, UBP1, UBQLN1, UBQLN2, UBQLN4, UBR1, UBR2, UBR3, UBR4, UBR5, UBR7, UBTD2, UBTF, UBXN1, UBXN11, UBXN2A, UBXN2B, UBXN4, UBXN6, UBXN7,
UCHL1, UCHL3, UCHL5, UCK1, UCK2, UCKL1, UCMA, UCN, UCN2, UCP1, UCP2, UCP3, UEVLD, UFC1, UFD1, UFL1, UFM1, UFSP1, UFSP2, UGCG, UGDH, UGGT1, UGGT2, UGP2, UGT1A1,
UGT1A10, UGT1A3, UGT1A4, UGT1A6, UGT1A8, UGT1A9, UGT2A1, UGT2A3, UGT2B10, UGT2B15, UGT2B17, UGT2B4, UGT2B7, UGT3A1, UGT8, UHMK1, UHRF2, UIMC1, ULBP1, ULBP2, ULBP3, ULK1, ULK2, ULK3, ULK4,
UMOD, UMODL1, UMPS, UNC119, UNC119B, UNC13A, UNC13B, UNC13C, UNC13D, UNC45A, UNC45B, UNC50, UNC5A, UNC5B, UNC5C, UNC5CL, UNC5D, UNC79, UNC80, UNC93A, UNC93B1, UNG, UNK, UNKL, UPB1,
UPF1, UPF2, UPF3A, UPK1A, UPK1B, UPK2, UPK3A, UPK3B, UPK3BL1, UPP1, UPP2, UPRT, UQCC1, UQCC2, UQCC3, UQCC4, UQCC5, UQCC6, UQCR10, UQCR11, UQCRB, UQCRC1, UQCRC2, UQCRFS1, UQCRH,
UQCRQ, URB1, URB2, URGCP, URI1, URM1, UROC1, UROD, UROS, USB1, USE1, USF1, USF2, USF3, USH1C, USH1G, USHBP1, USO1, USP1, USP10, USP11, USP12, USP13, USP14, USP15,
USP16, USP18, USP19, USP2, USP20, USP21, USP22, USP24, USP25, USP26, USP28, USP3, USP30, USP31, USP32, USP33, USP34, USP35, USP36, USP37, USP38, USP39, USP4, USP40, USP42,
USP43, USP44, USP45, USP46, USP47, USP48, USP49, USP5, USP51, USP53, USP54, USP6NL, USP7, USP8, USP9X, USP9Y, USPL1, UST, UTP11, UTP14A, UTP14C, UTP15, UTP18, UTP23, UTP25,
UTP3, UTP4, UTP6, UTRN, UTS2, UTS2B, UTS2R, UTY, UVRAG, UVSSA, UXS1, UXT, VAC14, VAMP1, VAMP2, VAMP3, VAMP4, VAMP5, VAMP7, VAMP8, VANGL1, VANGL2, VAPA, VAPB, VARS1,
VARS2, VASH1, VASH2, VASN, VASP, VAT1, VAT1L, VAV1, VAV2, VAV3, VAX1, VAX2, VBP1, VCAM1, VCAN, VCL, VCP, VCPIP1, VCPKMT, VDAC1, VDAC2, VDAC3, VDR, VEGFA, VEGFB,
VEGFC, VEGFD, VENTX, VEPH1, VEZT, VGF, VGLL1, VGLL2, VGLL4, VHL, VHLL, VIL1, VILL, VIM, VIP, VIPAS39, VIPR1, VIPR2, VIRMA, VIT, VKORC1, VKORC1L1, VLDLR, VMA12, VMA22,
VMAC, VMO1, VMP1, VN1R1, VNN1, VNN2, VNN3P, VOPP1, VPREB3, VPS13A, VPS13B, VPS13C, VPS13D, VPS16, VPS18, VPS25, VPS26A, VPS26B, VPS26C, VPS28, VPS29, VPS33A, VPS33B, VPS35, VPS35L,
VPS36, VPS37A, VPS37B, VPS37C, VPS39, VPS41, VPS45, VPS4A, VPS4B, VPS50, VPS51, VPS52, VPS53, VPS54, VPS72, VPS8, VPS9D1, VRK1, VRK2, VRK3, VRTN, VSIG1, VSIG10, VSIG10L, VSIG2,
VSIG4, VSIG8, VSIR, VSNL1, VSTM2A, VSTM4, VSX1, VTA1, VTCN1, VTI1A, VTI1B, VTN, VWA1, VWA2, VWA3A, VWA5A, VWA5B1, VWA8, VWC2, VWC2L, VWCE, VWF, WAC, WAPL, WARS1,
WARS2, WAS, WASF1, WASF2, WASF3, WASH6P, WASHC2A, WASHC3, WASHC4, WASHC5, WASL, WBP1, WBP11, WBP1L, WBP2, WBP2NL, WBP4, WDCP, WDFY1, WDFY2, WDFY3, WDFY4, WDHD1, WDPCP, WDR1,
WDR11, WDR12, WDR13, WDR18, WDR19, WDR24, WDR26, WDR33, WDR35, WDR36, WDR4, WDR41, WDR43, WDR44, WDR45, WDR45B, WDR46, WDR47, WDR48, WDR5, WDR55, WDR59, WDR6, WDR62, WDR7,
WDR70, WDR72, WDR73, WDR74, WDR75, WDR77, WDR81, WDR82, WDR83, WDR83OS, WDR93, WDSUB1, WDTC1, WEE1, WEE2, WFDC1, WFDC11, WFDC2, WFDC5, WFDC6, WFDC9, WFIKKN1, WFS1, WHAMM, WHRN,
WIF1, WIPF1, WIPF2, WIPI1, WIPI2, WIZ, WLS, WNK1, WNK3, WNK4, WNT1, WNT10A, WNT10B, WNT11, WNT16, WNT2, WNT3A, WNT4, WNT5A, WNT5B, WNT6, WNT7A, WNT7B, WNT8B, WRAP53,
WRAP73, WRN, WRNIP1, WSB1, WSB2, WSCD1, WSCD2, WT1, WTAP, WWC1, WWC2, WWC3, WWOX, WWP1, WWP2, WWTR1, XAB2, XAF1, XBP1, XCL1, XCL2, XDH, XG, XIAP, XIRP1,
XIRP2, XK, XKR3, XKR4, XKR6, XKR8, XKR9, XKRX, XPA, XPC, XPNPEP1, XPNPEP2, XPNPEP3, XPO1, XPO4, XPO5, XPO6, XPO7, XPOT, XPR1, XRCC1, XRCC2, XRCC3, XRCC4, XRCC5,
XRCC6, XRN1, XRN2, XRRA1, XXYLT1, XYLB, XYLT2, YAF2, YAP1, YARS1, YARS2, YBX1, YBX2, YBX3, YDJC, YEATS2, YES1, YI025_HUMAN, YIF1A, YIF1B, YIPF1, YIPF3, YIPF4, YIPF5, YIPF6,
YIPF7, YJU2B, YKT6, YME1L1, YOD1, YPEL1, YPEL2, YPEL3, YPEL4, YQ013_HUMAN, YRDC, YTHDC1, YTHDC2, YTHDF1, YTHDF2, YWHAB, YWHAE, YWHAG, YWHAH, YWHAH-AS1, YWHAQ, YWHAZ, YY1, YY1AP1, YY2,
ZACN, ZAP70, ZBBX, ZBED1, ZBED2, ZBED3, ZBED4, ZBED5, ZBED8, ZBED8L, ZBP1, ZBTB1, ZBTB10, ZBTB11, ZBTB14, ZBTB16, ZBTB17, ZBTB18, ZBTB2, ZBTB20, ZBTB21, ZBTB22, ZBTB24, ZBTB25, ZBTB26,
ZBTB3, ZBTB32, ZBTB33, ZBTB34, ZBTB35, ZBTB37, ZBTB39, ZBTB4, ZBTB40, ZBTB41, ZBTB42, ZBTB43, ZBTB44, ZBTB45, ZBTB46, ZBTB47, ZBTB48, ZBTB49, ZBTB5, ZBTB6, ZBTB7A, ZBTB7B, ZBTB8A, ZBTB8B, ZC2HC1A,
ZC2HC1C, ZC3H10, ZC3H11A, ZC3H12B, ZC3H12C, ZC3H13, ZC3H14, ZC3H15, ZC3H18, ZC3H3, ZC3H4, ZC3H6, ZC3H7A, ZC3H7B, ZC3H8, ZC3HAV1, ZC3HC1, ZC4H2, ZCCHC10, ZCCHC12, ZCCHC13, ZCCHC14, ZCCHC17, ZCCHC2, ZCCHC24,
ZCCHC3, ZCCHC4, ZCCHC7, ZCCHC8, ZCCHC9, ZCRB1, ZCWPW1, ZDBF2, ZDHHC1, ZDHHC11, ZDHHC12, ZDHHC13, ZDHHC14, ZDHHC15, ZDHHC16, ZDHHC17, ZDHHC18, ZDHHC19, ZDHHC2, ZDHHC20, ZDHHC21, ZDHHC22, ZDHHC23, ZDHHC24, ZDHHC3,
ZDHHC4, ZDHHC5, ZDHHC6, ZDHHC7, ZDHHC8, ZDHHC9, ZEB1, ZEB2, ZER1, ZFAND1, ZFAND2A, ZFAND2B, ZFAND3, ZFAND4, ZFAND5, ZFAND6, ZFAT, ZFC3H1, ZFHX2, ZFHX3, ZFHX4, ZFP1, ZFP14, ZFP2, ZFP28,
ZFP3, ZFP30, ZFP36, ZFP36L1, ZFP36L2, ZFP37, ZFP41, ZFP42, ZFP62, ZFP64, ZFP69, ZFP82, ZFP90, ZFP91, ZFPL1, ZFPM1, ZFPM2, ZFR, ZFR2, ZFTRAF1, ZFX, ZFY, ZFYVE1, ZFYVE16, ZFYVE19,
ZFYVE21, ZFYVE26, ZFYVE27, ZFYVE28, ZFYVE9, ZG16, ZG16B, ZGLP1, ZGPAT, ZGRF1, ZHX1, ZHX2, ZHX3, ZIC1, ZIC2, ZIC3, ZIC4, ZIM2, ZKSCAN1, ZKSCAN2, ZKSCAN3, ZKSCAN4, ZKSCAN5, ZKSCAN7, ZKSCAN8,
ZMAT1, ZMAT2, ZMAT4, ZMAT5, ZMIZ1, ZMIZ2, ZMPSTE24, ZMYM1, ZMYM2, ZMYM3, ZMYM4, ZMYM5, ZMYM6, ZMYND10, ZMYND11, ZMYND12, ZMYND15, ZMYND19, ZMYND8, ZNF10, ZNF100, ZNF106, ZNF107, ZNF112, ZNF114,
ZNF117, ZNF12, ZNF133, ZNF134, ZNF135, ZNF136, ZNF138, ZNF14, ZNF140, ZNF142, ZNF143, ZNF146, ZNF148, ZNF154, ZNF155, ZNF157, ZNF16, ZNF160, ZNF165, ZNF169, ZNF17, ZNF174, ZNF175, ZNF177, ZNF18,
ZNF180, ZNF181, ZNF182, ZNF184, ZNF185, ZNF189, ZNF19, ZNF195, ZNF197, ZNF2, ZNF20, ZNF200, ZNF202, ZNF205, ZNF207, ZNF211, ZNF212, ZNF213, ZNF214, ZNF215, ZNF217, ZNF219, ZNF22, ZNF22-AS1, ZNF221,
ZNF222, ZNF223, ZNF224, ZNF225, ZNF226, ZNF227, ZNF229, ZNF23, ZNF230, ZNF232, ZNF233, ZNF234, ZNF235, ZNF236, ZNF239, ZNF24, ZNF248, ZNF25, ZNF250, ZNF251, ZNF253, ZNF254, ZNF256, ZNF257, ZNF26,
ZNF260, ZNF263, ZNF264, ZNF266, ZNF267, ZNF268, ZNF273, ZNF274, ZNF275, ZNF276, ZNF28, ZNF280B, ZNF280C, ZNF280D, ZNF281, ZNF282, ZNF283, ZNF284, ZNF285, ZNF286A, ZNF287, ZNF292, ZNF296, ZNF3, ZNF30,
ZNF300, ZNF302, ZNF304, ZNF317, ZNF318, ZNF319, ZNF32, ZNF320, ZNF322, ZNF324, ZNF324B, ZNF326, ZNF329, ZNF331, ZNF333, ZNF334, ZNF335, ZNF337, ZNF33A, ZNF33B, ZNF34, ZNF343, ZNF345, ZNF346, ZNF347,
ZNF35, ZNF350, ZNF354A, ZNF354B, ZNF354C, ZNF358, ZNF362, ZNF365, ZNF366, ZNF37A, ZNF382, ZNF383, ZNF384, ZNF385A, ZNF385B, ZNF385C, ZNF385D, ZNF391, ZNF394, ZNF395, ZNF396, ZNF397, ZNF398, ZNF407, ZNF408,
ZNF41, ZNF410, ZNF414, ZNF415, ZNF416, ZNF417, ZNF418, ZNF419, ZNF420, ZNF423, ZNF425, ZNF426, ZNF428, ZNF43, ZNF430, ZNF431, ZNF432, ZNF433, ZNF436, ZNF438, ZNF439, ZNF44, ZNF440, ZNF442, ZNF443,
ZNF444, ZNF445, ZNF446, ZNF449, ZNF45, ZNF451, ZNF454, ZNF460, ZNF461, ZNF462, ZNF467, ZNF468, ZNF469, ZNF470, ZNF471, ZNF473, ZNF474, ZNF479, ZNF48, ZNF480, ZNF483, ZNF484, ZNF485, ZNF486, ZNF487,
ZNF490, ZNF491, ZNF492, ZNF493, ZNF496, ZNF497, ZNF500, ZNF501, ZNF502, ZNF503, ZNF506, ZNF507, ZNF510, ZNF511, ZNF512, ZNF512B, ZNF513, ZNF514, ZNF516, ZNF518B, ZNF521, ZNF524, ZNF525, ZNF526, ZNF527,
ZNF528, ZNF529, ZNF530, ZNF532, ZNF536, ZNF540, ZNF541, ZNF543, ZNF544, ZNF546, ZNF547, ZNF548, ZNF549, ZNF550, ZNF551, ZNF552, ZNF554, ZNF555, ZNF556, ZNF557, ZNF559, ZNF561, ZNF562, ZNF563, ZNF564,
ZNF565, ZNF566, ZNF567, ZNF568, ZNF569, ZNF57, ZNF570, ZNF571, ZNF572, ZNF573, ZNF574, ZNF575, ZNF576, ZNF577, ZNF579, ZNF580, ZNF581, ZNF582, ZNF583, ZNF584, ZNF585A, ZNF585B, ZNF586, ZNF587, ZNF589,
ZNF592, ZNF593, ZNF594, ZNF595, ZNF596, ZNF597, ZNF598, ZNF599, ZNF600, ZNF605, ZNF606, ZNF607, ZNF608, ZNF609, ZNF610, ZNF611, ZNF613, ZNF614, ZNF615, ZNF616, ZNF618, ZNF619, ZNF620, ZNF621, ZNF622,
ZNF623, ZNF624, ZNF625, ZNF626, ZNF627, ZNF628, ZNF629, ZNF630, ZNF638, ZNF639, ZNF641, ZNF644, ZNF646, ZNF649, ZNF652, ZNF653, ZNF654, ZNF655, ZNF658, ZNF660, ZNF662, ZNF664, ZNF665, ZNF667, ZNF668,
ZNF669, ZNF670, ZNF671, ZNF672, ZNF674, ZNF675, ZNF676, ZNF677, ZNF678, ZNF679, ZNF680, ZNF681, ZNF682, ZNF683, ZNF684, ZNF687, ZNF688, ZNF689, ZNF69, ZNF691, ZNF692, ZNF696, ZNF697, ZNF7, ZNF70,
ZNF700, ZNF701, ZNF703, ZNF704, ZNF705A, ZNF705B, ZNF705D, ZNF706, ZNF707, ZNF708, ZNF709, ZNF71, ZNF710, ZNF711, ZNF713, ZNF714, ZNF717, ZNF721, ZNF724, ZNF726, ZNF730, ZNF732, ZNF736, ZNF738, ZNF74,
ZNF740, ZNF746, ZNF747, ZNF750, ZNF75A, ZNF75D, ZNF76, ZNF764, ZNF765, ZNF766, ZNF768, ZNF77, ZNF770, ZNF771, ZNF772, ZNF773, ZNF774, ZNF775, ZNF776, ZNF777, ZNF780A, ZNF781, ZNF782, ZNF783, ZNF784,
ZNF785, ZNF786, ZNF787, ZNF788P, ZNF789, ZNF79, ZNF792, ZNF793, ZNF799, ZNF8, ZNF800, ZNF804A, ZNF804B, ZNF805, ZNF808, ZNF813, ZNF814, ZNF816, ZNF821, ZNF823, ZNF827, ZNF829, ZNF83, ZNF830, ZNF831,
ZNF835, ZNF836, ZNF839, ZNF84, ZNF841, ZNF843, ZNF844, ZNF845, ZNF846, ZNF85, ZNF852, ZNF860, ZNF862, ZNF875, ZNF879, ZNF880, ZNF91, ZNF92, ZNF93, ZNFX1, ZNG1A, ZNG1B, ZNG1E, ZNHIT1, ZNHIT2,
ZNHIT3, ZNHIT6, ZNRD2, ZNRF1, ZNRF2, ZNRF3, ZNRF4, ZP2, ZP3, ZP4, ZPBP, ZPBP2, ZPLD1, ZPR1, ZRANB1, ZRANB2, ZRANB3, ZRSR2, ZRSR2P1, ZSCAN1, ZSCAN12, ZSCAN16, ZSCAN18, ZSCAN2, ZSCAN20,
ZSCAN21, ZSCAN22, ZSCAN23, ZSCAN25, ZSCAN29, ZSCAN30, ZSCAN31, ZSCAN32, ZSCAN4, ZSCAN5A, ZSCAN9, ZSWIM1, ZSWIM2, ZSWIM3, ZSWIM4, ZSWIM5, ZSWIM6, ZSWIM8, ZSWIM9, ZUP1, ZW10, ZWILCH, ZWINT, ZXDA, ZXDB,
ZXDC, ZYG11B, ZYX, ZZEF1, ZZZ3

Further genes annotated to more specific terms (1):
CCR5

Term: animal
Any of a kingdom (Animalia) of living things including many-celled organisms and often many of the single-celled ones (as protozoans) that typically differ from plants in having cells without cellulose walls, in lacking chlorophyll and the capacity for photosynthesis, in requiring more complex food materials (as proteins), in being organized to a greater degree of complexity, and in having the capacity for spontaneous movement and rapid motor responses to stimulation.
Identifier: BTO:0000042
Parent terms: is a tissues, cell types and enzyme sources
Child terms with annotated genes: whole body (15956)
